Disease: congenital muscular dystrophy-dystroglycanopathy type A10
Species: Homo sapiens
Database: Rat Genome Database disease ontology annotations
Description: A congenital muscular dystrophy-dystroglycanopathy type A that has material basis in homozygous or compound heterozygous mutation in RXYLT1 on 12q14.2.
Identifier: DOID:0111239
Synonyms: Congenital muscular dystrophy-dystroglycanopathy with brain and eye anomalies, type A10; MDDGA10; Muscular Dystrophy-Dystroglycanopathy (congenital with brain and eye anomalies), Type A, 10
Parent terms: is a congenital muscular dystrophy-dystroglycanopathy type A
Evidence codes: IAGP association of genotype and phenotype

Genes annotated directly (1):
- RXYLT1 (ribitol xylosyltransferase 1): IAGP from ClinVar; IAGP from OMIM; IAGP from ClinVar PMID:16199547; 5 more
